cell morphogenesis involved in differentiation (GO:0000904)
Homo sapiens, miEAA, GO Annotations indirect mature

microRNAs (3):
hsa-miR-138-5p hsa-miR-10a-5p hsa-miR-128-3p
